Transcription factor: MLX (MAX dimerization protein MLX)
Species: Homo sapiens
Database: ChEA3 tissue library, cervix
Content: genes co-expressed with the factor in samples of this tissue

Co-expressed genes (300):
PFDN2, MRPS21, SNRPD2, HINT1, SNU13, HIGD2A, MRPS15, PSMB4, MRPL22, NME1, MRPL11, POLR2C, KRTCAP2, UBA52, RNASEK, SNRPD3, SSR2, MRPL27, RHOG, CIAO2B, LSM10, COX6B1, PTTG1, MRPS7, EIF3K,
NDUFAF2, CHMP2A, PDZD11, NDUFB8, VPS25, C19orf53, SDHB, NDUFA1, DMAC2, HAX1, SLC25A5, ATP5MC1, POP4, MRPL2, WDR83OS, MRPL17, ATP5MC3, OXSM, MRPS24, NDUFS3, UQCC4, HSD17B10, RPS16, POLR3K, MRPL20,
GRPEL1, PRELID1P1, PSMB3, COPS6, TMEM186, PTPMT1, CLPP, MRPL16, PFDN5, PRELID1, ECH1, TOMM6, MRPL53, TIMM22, AKR1A1, CCDC167, NFYC, ANKRD54, POLR2G, DMAC1, COX5A, PCCB, PRADC1, PSMC4, LSM2,
EIF3I, OXA1L, ATP5MF, APOO, NCBP2AS2, USE1, NDUFA13, EXOSC7, MRPL14, TXNDC12, NDUFAB1, RPUSD2, MRPL51, DCPS, MRPL34, SERF2, PSMB6, HINT2, UQCRC2, HCCS, C11orf98, NINJ1, NDUFA2, UBL5, NDUFB4,
MRM3, MRPL52, NDUFA3, EIF2B1, PCGF1, COMMD9, NOP16, APTX, LTAP1, SOD1, NDUFA8, ATP5MC2, DAP3, ORMDL2, UQCC6, SNAPIN, CDK5, MRPL40, MRPL10, PAF1, GEMIN7, MRPS26, MYPOP, ITGAE, NANS,
KRT10-AS1, RAB20, NELFE, RP11-266L9.4, NUDT2, UQCC2, PRDX6, ATP5F1B, TALDO1, GNG5, CIAPIN1, CHCHD1, EIF3D, FIBP, CCDC51, BYSL, UBL7, FAU, NUBP1, SNRNP40, SF3B5, EDEM2, IDH3B, MFAP1, GMPR2,
RPL19, NDUFB10, LSM4, COX4I1, EMC8, ACAA2, PDCD2L, PSME1, MAD2L2, CUTA, PROCR, NHP2, SEC13, ATP5IF1, LYAR, SUCLG1, COMMD5, TMEM179B, ELP5, MDH2, POP5, NME4, GADD45GIP1, PPIF, DPM3,
ERAL1, TMEM203, SLC35B1, RPS19, EMC7, TMEM11, TOR3A, C1QBP, ILF2, INSL4, SCNM1, CRYBB2, JTB, ZNF622, PPIAP22, TIMM10, RNF113A, UTP14A, MRPS11, SLC35A4, SPDYC, ASB9, MRPS28, AIFM1, RNF167,
NABP2, COX5B, NUDT1, RPL36, NDUFAF3, FAM50A, PHLDA2, PARK7, NAXE, MPV17L2, NDUFS8, EMC6, PNPLA4, SLC25A11, ATOX1, MAD2L1BP, UROD, ATP5F1C, SPR, PFDN6, EXOSC4, MRTO4, TMEM205, PSMC2, SNRNP25,
MAGEA1, ASS1, MRPL37, S100A11, BNIP1, C8orf33, RAE1, ANAPC15, PSMD4, ERGIC3, NEDD8, OST4, INTS9, ZNF317, NDUFB11, CHCHD4, MRPL55, TOE1, TAF10, AAAS, RPL35, UBB, CPA5, ANKRD13C-DT, ATP5PB,
UQCRH, PCBD1, FASTKD5, SNRPA, ECSIT, EIF4A3, SDHAF2, NGRN, MRPL43, PSMB7, METTL1, CDC20, CES1P2, GLOD4, CSNK2B, MAIP1, UQCRFS1, ADIPOR1, MIEN1, GOT1, LCN10, CD79B, TMEM177, PFN1, RBM22,
UCP2, MAGOH, GOT2, C1orf122, DDX28, COA3, CSTF1, PPIH, RBMX2, MRPL21, MAGEA11, PLK1, XTBD1, CLP1, GIPC3, HSPB3, SNRPGP2, ERI3, RP11-474G23.1, POLR2F, COPG1, JPT1, WBP11, NKIRAS2, S1PR5
